# VEZF1 (vascular endothelial zinc finger 1) (part 1 of 2)

Organism: Homo sapiens
Source: TFLink, small- and large-scale evidence

Targets (7673):
AAAS AAK1 AAMDC AAMP AANAT AARS1 AARSD1 AASDH AASDHPPT AASS ABAT ABCA2 ABCA5 ABCA7 ABCB10 ABCB6 ABCB8 ABCB9 ABCC1 ABCC10 ABCC3 ABCC5 ABCF1 ABCF2 ABCF3
ABCG2 ABHD10 ABHD11 ABHD13 ABHD14A ABHD14A-ACY1 ABHD14B ABHD16A ABHD17A ABHD17B ABHD17C ABHD2 ABHD4 ABHD5 ABI1 ABI2 ABITRAM ABL1 ABL2 ABLIM1 ABLIM2 ABLIM3 ABR ABRAXAS1 ABT1
ACAA1 ACAA2 ACACB ACAD10 ACAD9 ACADM ACADSB ACAP1 ACAP3 ACAT1 ACAT2 ACBD3 ACBD4 ACBD5 ACBD7 ACCS ACD ACHE ACIN1 ACKR1 ACKR2 ACLY ACO1 ACOT11 ACOT13
ACOT7 ACOT8 ACOX1 ACOX3 ACP1 ACP5 ACSF2 ACSL3 ACSL4 ACSL6 ACSM3 ACSS2 ACTB ACTG1 ACTL6A ACTL6B ACTMAP ACTN1 ACTN2 ACTN4 ACTR10 ACTR1A ACTR1B ACTR2 ACTR3
ACTR3B ACTR5 ACTR6 ACTR8 ACVR1 ACVR1B ACVR1C ACVR2A ACY1 ACYP1 ADA ADAM10 ADAM11 ADAM15 ADAM17 ADAM19 ADAM22 ADAM9 ADAMTS10 ADAMTS14 ADAMTS2 ADAMTS7 ADAMTSL4 ADAMTSL5 ADAP1
ADAR ADARB1 ADAT3 ADCK5 ADCY3 ADCY6 ADCY7 ADD1 ADD2 ADD3 ADGB ADGRB2 ADGRD1 ADGRE2 ADGRE5 ADGRF3 ADGRG1 ADGRG3 ADGRG6 ADGRG7 ADGRL1 ADGRV1 ADH5 ADK ADM
ADM2 ADNP ADNP2 ADO ADORA2A ADPGK ADPRHL1 ADRA1B ADRA1D ADRB1 ADRM1 ADSS1 AEBP2 AFAP1 AFF1 AFF4 AFG1L AFG2B AFG3L2 AFMID AFTPH AGA AGAP1 AGAP2 AGAP3
AGBL2 AGBL5 AGFG1 AGFG2 AGK AGL AGO1 AGO2 AGPAT1 AGPAT2 AGPAT3 AGPAT5 AGR2 AGRN AHCTF1 AHCYL1 AHCYL2 AHDC1 AHI1 AHNAK AHR AHRR AHSA1 AHSA2P AIF1
AIFM3 AIG1 AIMP1 AIMP2 AIRIM AJUBA AK1 AK3 AK4 AK6 AKAIN1 AKAP1 AKAP11 AKAP12 AKAP3 AKAP6 AKAP8L AKAP9 AKIP1 AKIRIN1 AKIRIN2 AKR1A1 AKR1D1 AKR7A2 AKT1
AKT1S1 AKT2 AKTIP ALAD ALAS1 ALDH18A1 ALDH1B1 ALDH1L2 ALDH2 ALDH3A2 ALDH3B1 ALDH4A1 ALDH6A1 ALDH9A1 ALDOA ALDOC ALG1 ALG10 ALG11 ALG13 ALG2 ALG5 ALG6 ALG8 ALKBH2
ALKBH4 ALOX12B ALOX5 ALOXE3 ALPL ALS2 ALS2CL ALX4 ALYREF AMACR AMD1 AMDHD1 AMER3 AMFR AMHR2 AMIGO1 AMN1 AMOT AMOTL1 AMPD2 ANAPC1 ANAPC11 ANAPC13 ANAPC15 ANAPC16
ANAPC4 ANAPC5 ANAPC7 ANG ANGEL1 ANGEL2 ANGPTL6 ANKFY1 ANKHD1 ANKHD1-EIF4EBP3 ANKIB1 ANKMY2 ANKRD11 ANKRD12 ANKRD13B ANKRD13C ANKRD13C-DT ANKRD13D ANKRD17 ANKRD24 ANKRD28 ANKRD33B ANKRD34A ANKRD35 ANKRD36
ANKRD40 ANKRD40CL ANKRD44 ANKRD46 ANKRD50 ANKRD52 ANKRD54 ANKRD6 ANKRD60 ANKRD62 ANKS1A ANKS3 ANKS6 ANLN ANO10 ANO6 ANO9 ANP32A ANP32B ANP32E ANPEP ANXA11 ANXA2 ANXA4 ANXA5
ANXA6 ANXA7 AOAH AOPEP AP1B1 AP1G1 AP1G2 AP1M1 AP1S1 AP1S3 AP2A1 AP2B1 AP2M1 AP3B1 AP3B2 AP3D1 AP3M2 AP3S1 AP4B1 AP4M1 AP4S1 AP5M1 AP5S1 APAF1 APBA1
APBA3 APBB1 APBB2 APBB3 APC APC2 APEH APEX1 APEX2 APH1A APH1B API5 APIP APLN APLNR APLP1 APLP2 APMAP APOBEC3B APOE APOL1 APOL2 APOL4 APOLD1 APOO
APP APPBP2 APPL1 AQP1 AQP2 AQP3 AQP6 AQP7 AQP8 AQR ARAF ARAP1 ARAP3 ARB2A ARCN1 AREG AREL1 ARF1 ARF3 ARF4 ARF6 ARFGEF2 ARFGEF3 ARFIP1 ARFRP1
ARG2 ARGLU1 ARHGAP1 ARHGAP11B ARHGAP15 ARHGAP17 ARHGAP18 ARHGAP19 ARHGAP21 ARHGAP22 ARHGAP23 ARHGAP26 ARHGAP32 ARHGAP33 ARHGAP4 ARHGAP40 ARHGAP45 ARHGAP5 ARHGAP9 ARHGDIA ARHGEF1 ARHGEF10 ARHGEF11 ARHGEF12 ARHGEF15
ARHGEF17 ARHGEF18 ARHGEF2 ARHGEF37 ARHGEF39 ARHGEF40 ARHGEF6 ARHGEF7 ARID1A ARID1B ARID2 ARID3A ARID3B ARID3C ARID4A ARID4B ARID5A ARID5B ARIH1 ARIH2 ARL1 ARL15 ARL16 ARL17A ARL2BP
ARL4D ARL5A ARL5B ARL6IP1 ARL8A ARL8B ARMC10 ARMC2 ARMC7 ARMCX2 ARMH1 ARMH4 ARNT ARPC1A ARPC2 ARPC5 ARPC5L ARPP19 ARRB2 ARRDC1 ARRDC2 ARRDC3 ARRDC4 ARSA ARSK
ART5 ARV1 ARVCF ARX ASAH1 ASAP3 ASB13 ASB3 ASB7 ASB8 ASCC1 ASCC2 ASCC3 ASF1B ASH1L ASH2L ASIC1 ASL ASMTL ASPG ASPSCR1 ASS1 ASTE1 ASTN2 ASXL1
ASXL2 ATAD2 ATAD2B ATAD3A ATAD3B ATE1 ATF1 ATF2 ATF3 ATF6B ATF7-NPFF ATF7IP ATF7IP2 ATG10 ATG101 ATG12 ATG13 ATG14 ATG16L1 ATG16L2 ATG2A ATG4A ATG4B ATG4D ATG5
ATG7 ATIC ATL2 ATM ATN1 ATOSA ATP10D ATP11A ATP11B ATP11C ATP13A1 ATP13A2 ATP13A3 ATP13A4 ATP1A3 ATP1B2 ATP1B3 ATP2A2 ATP2B1 ATP2B4 ATP5F1A ATP5F1B ATP5F1C ATP5F1D ATP5MC3
ATP5ME ATP5MF ATP5MF-PTCD1 ATP5MG ATP5MJ ATP5MK ATP5PD ATP5PF ATP6AP1 ATP6AP1L ATP6AP2 ATP6V0A1 ATP6V0A2 ATP6V0E1 ATP6V1A ATP6V1B2 ATP6V1D ATP6V1E1 ATP6V1F ATP6V1H ATP7A ATP7B ATP8A1 ATP8B2 ATP8B3
ATP9B ATPAF1 ATPSCKMT ATR ATRIP ATRN ATXN1 ATXN10 ATXN2L ATXN7 ATXN7L1 ATXN7L2 ATXN7L3 ATXN7L3B AUNIP AURKAIP1 AUTS2 AVIL AVL9 AVPI1 AXIN1 AXIN2 AXL AZIN1 B3GALNT2
B3GALT6 B3GAT3 B3GLCT B3GNT3 B3GNT4 B3GNT6 B4GALNT4 B4GALT2 B4GALT3 B4GALT7 B4GAT1 B9D1 BABAM1 BABAM2 BAD BAG1 BAG2 BAG3 BAG4 BAG5 BAG6 BAHD1 BAIAP2 BAIAP3 BAK1
BAMBI BANF1 BANP BAP1 BAP18 BARHL1 BAX BAZ1B BAZ2A BAZ2B BBC3 BBIP1 BBLN BBOF1 BBS12 BBS9 BBX BCAM BCAP29 BCAR1 BCAR3 BCAS3 BCAS4 BCL11A BCL2
BCL2L1 BCL2L13 BCL2L2 BCL3 BCL6 BCL7B BCL7C BCL9 BCL9L BCLAF1 BCOR BCORL1 BCR BCS1L BDH1 BEAN1 BEGAIN BEND3 BEST1 BET1L BEX2 BFAR BFSP1 BHLHE40 BHLHE41
BICD2 BICDL1 BICRA BICRAL BIK BIN1 BIRC2 BIRC5 BIRC6 BIVM BLM BLMH BLOC1S1 BLOC1S6 BLTP2 BLTP3A BLTP3B BLVRA BMERB1 BMF BMI1 BMP2 BMP6 BMPR1A BMS1
BNIP1 BNIP2 BNIP3L BOLA1 BOP1 BORA BORCS5 BORCS8 BPGM BPHL BPI BPNT1 BPNT2 BPTF BRAF BRAP BRCA1 BRCC3 BRD1 BRD10 BRD2 BRD8 BRF1 BRI3 BRI3BP
BRICD5 BRIP1 BRIX1 BRPF1 BRPF3 BRSK1 BRWD1 BRWD3 BSDC1 BSG BSN BSX BTBD1 BTBD2 BTBD3 BTBD8 BTD BTG1 BTG2 BTK BTN2A2 BTRC BUB1B BUD13 BUD23
BUD31 BZW1 BZW2 C10orf53 C11orf21 C11orf24 C11orf65 C11orf68 C11orf71 C11orf91 C11orf96 C11orf98 C12orf60 C12orf76 C14orf132 C14orf93 C15orf40 C15orf61 C15orf62 C16orf46 C16orf95 C17orf100 C17orf75 C18orf21 C18orf32
C19orf12 C19orf25 C19orf38 C19orf44 C19orf47 C19orf48P C19orf53 C19orf81 C1D C1GALT1C1 C1GALT1C1L C1orf105 C1orf116 C1orf159 C1orf174 C1orf210 C1orf52 C1orf74 C1QBP C1QL4 C1QTNF6 C1RL C21orf58 C21orf91 C22orf46P
C2CD2 C2CD2L C2CD3 C2CD4A C2CD4C C2CD5 C2orf68 C2orf69 C2orf76 C2orf81 C2orf92 C3 C3orf38 C3orf52 C3orf86P C4BPB C4orf36 C4orf46 C5AR1 C5orf15 C5orf22 C5orf24 C5orf34 C5orf47 C5orf52
C6orf120 C6orf136 C6orf52 C6orf62 C7orf25 C8G C8orf33 C8orf44 C8orf76 C8orf88 C9orf43 C9orf78 C9orf85 CA1 CA11 CA13 CA5B CA8 CAAP1 CAB39 CABP1 CACFD1 CACHD1 CACNA1C CACNA1F
CACNA1H CACNA2D4 CACNB1 CACNB2 CACNB3 CACNB4 CACNG6 CACTIN CACUL1 CADM1 CADM4 CADPS2 CALCOCO1 CALCOCO2 CALM1 CALM2 CALM3 CALML4 CALR CALR3 CALU CAMK2A CAMK2D CAMK2G CAMK2N1
CAMKK1 CAMKMT CAMLG CAMSAP2 CAMSAP3 CAMTA1 CAMTA2 CAND1 CANT1 CANX CAP1 CAP2 CAPG CAPN1 CAPN12 CAPN15 CAPNS1 CAPRIN1 CAPRIN2 CAPS2 CAPZA1 CAPZA2 CAPZB CARD10 CARD11
CARD8 CARF CARHSP1 CARINH CARM1 CARMIL1 CARMIL2 CARMIL3 CARS1 CARS2 CASC3 CASKIN2 CASP2 CASP7 CASP8 CASP9 CASS4 CAST CASTOR2 CASTOR3P CASZ1 CAT CATSPER1 CATSPERG CATSPERQ
CAV1 CAV2 CBFA2T2 CBFA2T3 CBLB CBLL1 CBX3 CBX4 CBX5 CBX6 CBX8 CC2D1B CCAR1 CCAR2 CCDC107 CCDC110 CCDC112 CCDC12 CCDC127 CCDC134 CCDC136 CCDC137 CCDC138 CCDC142 CCDC144NL
CCDC146 CCDC15 CCDC157 CCDC159 CCDC163 CCDC169 CCDC171 CCDC175 CCDC18 CCDC187 CCDC192 CCDC194 CCDC24 CCDC25 CCDC28A CCDC28A-AS1 CCDC28B CCDC32 CCDC38 CCDC40 CCDC42 CCDC43 CCDC47 CCDC51 CCDC57
CCDC59 CCDC6 CCDC60 CCDC61 CCDC66 CCDC69 CCDC7 CCDC70 CCDC77 CCDC8 CCDC80 CCDC82 CCDC83 CCDC85A CCDC85C CCDC86 CCDC88A CCDC88B CCDC88C CCDC9 CCDC90B CCDC92 CCDC97 CCDC9B CCHCR1
CCL15 CCL15-CCL14 CCL24 CCM2 CCNA1 CCNA2 CCNB1 CCNB1IP1 CCNC CCND1 CCND3 CCNDBP1 CCNF CCNG2 CCNH CCNI CCNJ CCNK CCNL2 CCNO CCNQ CCNT1 CCNY CCNYL1 CCP110
CCPG1 CCR7 CCT2 CCT5 CCT6A CCT8 CCZ1 CCZ1B CD2BP2 CD300LG CD320 CD3D CD40 CD44 CD53 CD55 CD59 CD68 CD74 CD79B CD81 CD82 CD9 CD99 CDADC1
CDAN1 CDC123 CDC14A CDC20B CDC23 CDC25B CDC25C CDC26 CDC27 CDC34 CDC37 CDC37L1 CDC40 CDC42BPA CDC42BPB CDC42EP1 CDC42EP3 CDC42EP4 CDC42EP5 CDC42SE1 CDC45 CDC50A CDC5L CDC6 CDC73
CDCA2 CDCA3 CDCA4 CDCA5 CDCA8 CDH11 CDH17 CDH24 CDHR1 CDHR2 CDHR3 CDIN1 CDIP1 CDIPT CDK11B CDK12 CDK13 CDK16 CDK18 CDK19 CDK2 CDK20 CDK2AP2 CDK4 CDK5
CDK5R1 CDK5R2 CDK5RAP2 CDK5RAP3 CDK6 CDK7 CDK8 CDK9 CDKL1 CDKL2 CDKL3 CDKN1A CDKN1B CDKN1C CDKN2A CDKN2C CDKN3 CDON CDR2 CDS1 CDS2 CDV3 CDYL CEBPG CECR2
CELF1 CELF4 CELF6 CELSR3 CEMIP CEMIP2 CEMP1 CENATAC CEND1 CENPA CENPB CENPBD1P CENPE CENPH CENPM CENPN CENPO CENPQ CENPS CENPS-CORT CENPT CENPU CENPV CEP112 CEP120
CEP128 CEP164 CEP170 CEP250 CEP350 CEP41 CEP43 CEP57 CEP57L1 CEP63 CEP70 CEP85 CEP89 CERS4 CERS5 CERT1 CETN3 CFAP119 CFAP184 CFAP20 CFAP206 CFAP251 CFAP298 CFAP298-TCP10L CFAP410
CFAP418 CFAP45 CFAP46 CFAP57 CFAP58 CFAP65 CFAP68 CFAP92 CFAP95 CFAP96 CFAP97 CFAP99 CFDP1 CFL1 CFL2 CFLAR CGB2 CGB7 CGGBP1 CGN CGRRF1 CHAF1A CHAMP1 CHCHD10 CHCHD2
CHCHD3 CHCHD4 CHCHD6 CHCHD7 CHCT1 CHD1 CHD1L CHD2 CHD3 CHD4 CHD6 CHD8 CHD9 CHIC1 CHIC2 CHKA CHKB CHM CHML CHMP1B CHMP2A CHMP3 CHMP4A CHMP4B CHMP4C
CHMP5 CHMP7 CHORDC1 CHP1 CHP2 CHPF CHPF2 CHRAC1 CHRNA1 CHRNA7 CHRNB1 CHST11 CHST12 CHSY3 CHTF8 CIAO1 CIAO2A CIART CIB1 CIB4 CIC CILP CILP2 CIMAP3 CIMIP6
CIPC CIRBP CIRSR CISD2 CISD3 CISH CIZ1 CKAP5 CKB CKLF CKLF-CMTM1 CKS1B CLASP1 CLBA1 CLCF1 CLCN2 CLCN3 CLCN5 CLCN6 CLCNKA CLDN12 CLDN3 CLDN4 CLDN6 CLDN7
CLEC16A CLHC1 CLIC1 CLIC2 CLIC3 CLIC4 CLINT1 CLIP2 CLK1 CLK2 CLK3 CLK4 CLMN CLN3 CLN6 CLN8 CLOCK CLP1 CLPB CLPP CLPTM1 CLPTM1L CLPX CLSTN1 CLTA
CLTB CLTC CLTCL1 CLU CLUH CLYBL CMAS CMBL CMC2 CMC4 CMIP CMSS1 CMTM4 CMTM6 CMTR1 CMTR2 CNBD2 CNDP2 CNEP1R1 CNGA1 CNIH4 CNN1 CNN2 CNNM2 CNNM4
CNOT10 CNOT11 CNOT2 CNOT3 CNOT4 CNOT6L CNOT8 CNOT9 CNP CNPPD1 CNPY4 CNRIP1 CNTN2 CNTN5 CNTNAP2 CNTRL CNTROB COA4 COA5 COA7 COA8 COASY COG2 COIL COL13A1
COL15A1 COL17A1 COL1A1 COL27A1 COL4A2 COL4A5 COL4A6 COL6A2 COL7A1 COLEC11 COLGALT1 COMMD1 COMMD2 COMMD3 COMMD3-BMI1 COMMD4 COMMD6 COMMD7 COMT COP1 COPA COPB1 COPS2 COPS3 COPS4
COPS5 COPS6 COPS7A COPS7B COPZ1 COQ10A COQ10B COQ2 COQ4 COQ5 COQ7 COQ8A COQ8B CORO1B CORO1C CORO2A CORO7 CORO7-PAM16 COTL1 COX10 COX11 COX15 COX16 COX17 COX19
COX20 COX5A COX6A1 COX6B1 COX6B2 COX7A2L COX8A COXFA4 CP CPD CPEB1 CPEB3 CPEB4 CPLANE2 CPLX1 CPLX2 CPLX3 CPNE1 CPNE2 CPNE5 CPNE7 CPNE8 CPOX CPQ CPS1
CPSF1 CPT1A CPT2 CPZ CRACD CRACR2A CRACR2B CRADD CRAT CRB2 CREB3 CREB3L1 CREB3L2 CREB3L4 CREB5 CREBBP CREBL2 CREBRF CREBZF CRELD1 CREM CRIP2 CRIPAK CRIPT CRISPLD2
CRK CRKL CRLF1 CRLF3 CRLS1 CROCC CRTAP CRTC1 CRTC2 CRY1 CRY2 CRYBG2 CRYM CRYZ CRYZL1 CS CSAD CSAG1 CSE1L CSF1 CSF2 CSGALNACT2 CSH2 CSHL1 CSK
CSNK1A1 CSNK1D CSNK1E CSNK1G1 CSNK1G2 CSNK2A1 CSNK2A2 CSNK2B CSPG4 CSPP1 CSRNP2 CSRP2 CST3 CST7 CSTF2 CSTPP1 CT62 CTBP1 CTBP2 CTBS CTCFL CTDNEP1 CTDP1 CTDSP1 CTDSP2
CTDSPL2 CTF1 CTIF CTNNA1 CTNNA2 CTNNAL1 CTNNBL1 CTNND1 CTPS2 CTR9 CTSA CTSB CTSC CTSH CTSV CTSZ CTTN CTU1 CTXN1 CUEDC1 CUEDC2 CUL3 CUL4A CUL4B CUL7
CUTA CUTC CUX1 CWC15 CWC25 CWC27 CXCL1 CXCL10 CXCL17 CXCL2 CXCL3 CXXC1 CXXC5 CYB561A3 CYB561D2 CYB5A CYB5B CYB5D1 CYB5R1 CYB5R2 CYB5R3 CYB5R4 CYB5R5 CYBA CYBRD1
CYC1 CYCS CYFIP1 CYGB CYLD CYP20A1 CYP26B1 CYP2R1 CYP2S1 CYP39A1 CYP46A1 CYP4F12 CYP4F3 CYP4V2 CYP51A1 CYREN CYRIA CYRIB CYSTM1 CYTH1 CYTH2 CYTH3 CYTH4 CYTIP CZIB
D2HGDH DALRD3 DAND5 DAP DAPK3 DAXX DAZAP2 DBI DBN1 DBNDD2 DBP DBT DCAF11 DCAF12 DCAF15 DCAF16 DCAF17 DCAF4 DCAF5 DCAF6 DCAF7 DCAF8 DCAKD DCBLD2 DCK
DCLRE1A DCLRE1B DCP1A DCP1B DCP2 DCPH1 DCTN2 DCTN4 DCTN5 DCTPP1 DCUN1D2 DDA1 DDB2 DDHD1 DDHD2 DDI2 DDIT3 DDIT4 DDO DDOST DDR1 DDX1 DDX10 DDX17 DDX18
DDX19B DDX23 DDX25 DDX27 DDX39B DDX3X DDX41 DDX42 DDX43 DDX49 DDX50 DDX51 DDX54 DDX55 DDX6 DEDD2 DEF6 DEF8 DEK DELE1 DENND11 DENND1C DENND2B DENND4A DENND4B
DENND4C DENND5A DENND5B DENND6B DENR DEPDC4 DEPDC5 DEPP1 DERL2 DERPC DES DESI1 DESI2 DET1 DEUP1 DEXI DGAT1 DGCR2 DGKA DGKD DGKH DGKQ DGKZ DGLUCY DGUOK
DHCR24 DHCR7 DHDDS DHFR DHFR2 DHH DHODH DHPS DHRS1 DHRS11 DHRS13 DHRS4 DHRS7 DHRSX DHTKD1 DHX15 DHX29 DHX33 DHX34 DHX35 DHX36 DHX38 DHX40 DHX58 DHX9
DIABLO DIAPH1 DICER1 DIMT1 DIP2A DIP2B DIPK1B DIPK2A DIS3 DISC1 DISP3 DKC1 DKK1 DKKL1 DLAT DLD DLEU1 DLG1 DLG2 DLGAP5 DLK1 DLL3 DLL4 DLX2 DLX4
DLX6 DMAC2L DMAP1 DMC1 DMD DMTF1 DMTN DMXL1 DMXL2 DNAAF10 DNAAF19 DNAAF2 DNAAF3 DNAAF5 DNAAF8 DNAAF9 DNAH2 DNAH8 DNAI1 DNAI4 DNAI7 DNAJA3 DNAJA4 DNAJB1 DNAJB11
DNAJB12 DNAJB2 DNAJB4 DNAJB5 DNAJC13 DNAJC14 DNAJC16 DNAJC19 DNAJC2 DNAJC28 DNAJC30 DNAJC6 DNAJC9 DNAL4 DNALI1 DNASE1 DNASE1L1 DNER DNHD1 DNM1 DNM1L DNM2 DNMBP DNMT1 DNMT3A
DNMT3B DNPH1 DOC2A DOC2B DOCK11 DOCK2 DOCK4 DOK1 DOK3 DOK4 DOP1B DORIP1 DPAGT1 DPCD DPF1 DPH1 DPH5 DPP3 DPP8 DPP9 DPY19L3 DPY19L4 DPY30 DPYD DR1
DRAM1 DRAP1 DRC12 DRC3 DRC4 DRC9 DRG1 DRG2 DROSHA DSCR4 DSCR8 DSE DSG2 DSG3 DSN1 DST DSTN DSTYK DTD1 DTD2 DTL DTNB DTNBP1 DTWD1 DTWD2
DTX3L DTX4 DUS3L DUSP1 DUSP13B DUSP14 DUSP16 DUSP18 DUSP23 DUSP4 DUSP5 DUSP7 DUT DVL2 DVL3 DXO DYNC1H1 DYNC1I1 DYNC1I2 DYNC1LI1 DYNC1LI2 DYNC2I1 DYNC2I2 DYNLL1 DYNLL2
DYNLRB2 DYNLT1 DYNLT4 DYRK1A DYRK2 DYRK4 DYSF E2F2 E2F3 E2F4 E2F7 E2F8 E4F1 EAF2 EARS2 EBAG9 EBF1 EBI3 EBNA1BP2 ECD ECE2 ECH1 ECHDC1 ECHDC2 ECI1
ECI2 ECPAS ECSIT EDA EDC3 EDC4 EDEM3 EDF1 EDRF1 EEA1 EED EEF1A1 EEF1A2 EEF1AKMT3 EEF1AKMT4 EEF1AKMT4-ECE2 EEF1B2 EEF1D EEF1E1 EEF1E1-BLOC1S5 EEF1G EEF2 EEFSEC EEPD1 EFCAB10
EFCAB14 EFCAB5 EFEMP2 EFHB EFHC1 EFHC2 EFHD2 EFL1 EFNA1 EFNA3 EFNA4 EFNB2 EFR3B EFTUD2 EGFL7 EGLN1 EGLN2 EGLN3 EHBP1 EHBP1L1 EHD1 EHD2 EHD4 EHF EI24
EID1 EIF1 EIF1AD EIF1AX EIF1B EIF2AK1 EIF2AK4 EIF2B1 EIF2B2 EIF2B3 EIF2B4 EIF2B5 EIF2D EIF2S1 EIF2S2 EIF3E EIF3G EIF3H EIF3J EIF3K EIF4A1 EIF4A2 EIF4A3 EIF4B EIF4E
EIF4E1B EIF4E3 EIF4EBP1 EIF4EBP2 EIF4ENIF1 EIF4G1 EIF4G2 EIF4G3 EIF5 EIF5A EIF5A2 EIF5B EIF6 EIPR1 ELAC1 ELANE ELAPOR2 ELAVL1 ELF2 ELF4 ELK1 ELK3 ELL ELL2 ELL3
ELMO3 ELN ELOA ELOB ELOC ELOF1 ELOVL1 ELOVL2 ELOVL7 ELP1 ELP3 ELP5 EMC3 EMC4 EMC6 EMC9 EMD EMG1 EMID1 EMILIN1 EML1 EML2 EML3 EML4 EML6
EMP1 EMP2 EMP3 EMSY EMX1 EN1 EN2 ENAH ENC1 ENDOD1 ENDOV ENGASE ENKUR ENO1 ENO2 ENO3 ENOPH1 ENOSF1 ENOX2 ENPP1 ENPP3 ENSA ENTPD3 ENTPD4 ENTPD5
ENTPD6 ENTR1 ENTREP3 ENY2 EOLA1 EOLA2 EP300 EP400 EP400P1 EPB41 EPB41L1 EPB41L4A EPB41L5 EPC1 EPC2 EPCAM EPDR1 EPHA2 EPHB3 EPHB4 EPHX2 EPM2AIP1 EPOP EPPK1 EPRS1
EPS15L1 EPS8 EPS8L1 EPS8L2 ERAL1 ERAP1 ERBB2 ERBB3 ERBB4 ERBIN ERC1 ERCC1 ERCC5 ERCC6L2 EREG ERF ERFE ERG28 ERGIC1 ERH ERICH1 ERLEC1 ERLIN1 ERLIN2 ERLN
ERMP1 ERN1 ERO1A ERO1B ERP29 ESAM ESCO1 ESCO2 ESD ESPL1 ESPN ESPNL ESR2 ESRP1 ESRP2 ESRRA ESYT1 ETF1 ETFBKMT ETFDH ETFRF1 ETHE1 ETS1 ETS2 ETV1
ETV2 ETV3 ETV4 ETV6 EVA1B EVI5L EWSR1 EXD1 EXD2 EXD3 EXOC3 EXOC3L2 EXOC5 EXOC6B EXOC7 EXOG EXOSC2 EXOSC7 EXOSC8 EXOSC9 EXPH5 EXT1 EXTL2 EYA3 EZH2
F2R F2RL3 F3 F8 FA2H FAABTP FAAP20 FAAP24 FABP3 FADS1 FADS3 FAF1 FAF2 FAHD2B FAIM2 FAM107B FAM110A FAM114A1 FAM114A2 FAM117A FAM117B FAM120AOS FAM120C FAM131A FAM131C
FAM133B FAM135A FAM13B FAM149B1 FAM161A FAM168A FAM171B FAM174B FAM174C FAM177A1 FAM185A FAM187A FAM193A FAM193B FAM199X FAM216A FAM219A FAM220A FAM222A FAM222B FAM227B FAM228B FAM234A FAM234B FAM24B
FAM3C FAM47E FAM53C FAM76B FAM78A FAM78B FAM81A FAM86C1P FAM89B FAM8A1 FAN1 FANCC FANCI FANK1 FAR1 FAR2 FARP1 FARS2 FARSA FARSB FASTK FASTKD1 FASTKD4 FASTKD5 FAT1
FAU FAXC FAXDC2 FBF1 FBL FBLN2 FBRS FBRSL1 FBXL12 FBXL13 FBXL16 FBXL18 FBXL19 FBXL2 FBXL5 FBXL6 FBXL9P FBXO11 FBXO15 FBXO16 FBXO17 FBXO2 FBXO21 FBXO24 FBXO28
FBXO3 FBXO30 FBXO31 FBXO32 FBXO33 FBXO36 FBXO38 FBXO41 FBXO42 FBXO44 FBXO46 FBXO5 FBXO6 FBXW11 FBXW2 FBXW5 FBXW7 FBXW8 FCF1 FCGRT FCHO1 FCRLB FDFT1 FDPS FDX1
FDX2 FDXACB1 FDXR FEM1A FEM1B FER FERMT1 FERMT2 FERMT3 FEV FEZ1 FEZ2 FEZF1 FGD6 FGF11 FGF13 FGF18 FGF2 FGF5 FGFR2 FGFR4 FGFRL1 FGGY FHIP2A FHL1
FHL2 FHL3 FHOD1 FHOD3 FIBP FICD FIP1L1 FIS1 FITM2 FIZ1 FJX1 FKBP10 FKBP14 FKBP15 FKBP1A FKBP1B FKBP2 FKBP4 FKBP5 FKBP7 FKBP9 FKBPL FKRP FLAD1 FLII
FLNA FLNB FLOT1 FLT3LG FLVCR2 FMC1 FMNL2 FMO4 FMO5 FMR1 FN3K FN3KRP FNBP1 FNBP1L FNDC10 FNDC3A FNIP1 FNIP2 FNTB FOCAD FOLR1 FOS FOSB FOSL1 FOSL2
FOXA2 FOXA3 FOXB1 FOXD1 FOXG1 FOXH1 FOXJ2 FOXJ3 FOXL1 FOXM1 FOXN3 FOXO1 FOXO3 FOXO4 FOXO6 FOXP1 FOXP2 FOXP4 FOXRED1 FOXRED2 FPGS FPGT FPR1 FRA10AC1 FRAT1
FRAT2 FRMD5 FRMD8 FRS2 FRS3 FRYL FSAF1 FSCN1 FSD1L FSTL3 FTO FTSJ1 FTSJ3 FUBP1 FUCA1 FUNDC1 FUNDC2 FUS FUT1 FUT4 FUT8 FUZ FXR2 FXYD2 FXYD3
FXYD4 FXYD5 FYCO1 FYN FYRD1 FYTTD1 FZD1 FZD2 FZD4 FZD7 FZR1 G2E3 G3BP2 G6PC3 G6PD GAA GAB1 GAB3 GABARAP GABARAPL1 GABBR1 GABPA GABPB1 GABPB2 GABRQ
GADD45B GADD45G GADD45GIP1 GAL3ST1 GALE GALK1 GALK2 GALNS GALNT1 GALNT11 GALNT2 GALNT4 GALNT5 GALNT7 GALNT8 GALNT9 GALNTL5 GALT GAN GANAB GANC GAPDH GAPVD1 GAR1 GAREM2
GARNL3 GARRE1 GART GAS2L1 GAS6 GAS7 GATA2 GATA6 GATAD1 GATAD2B GATB GATC GATM GBA1 GBA2 GBE1 GBGT1 GBX1 GCAT GCC2 GCDH GCFC2 GCH1 GCK GCLC
GCNT1 GCSAML GCSH GDA GDAP1 GDF11 GDF15 GDF5 GDI1 GDI2 GDPD5 GDPGP1 GEM GEMIN4 GEMIN5 GEMIN8 GET1 GET3 GET4 GFER GFI1B GFM2 GFOD1 GFOD2 GFPT2
GFRA2 GFRA3 GFUS GGA1 GGA2 GGA3 GGCT GGCX GGH GGPS1 GGT1 GGT7 GH2 GHDC GHITM GHRHR GIGYF2 GIN1 GINM1 GINS2 GINS3 GIPC1 GIPC2 GIPR GIT1
GJC2 GK GK5 GKAP1 GLA GLB1 GLB1L GLB1L2 GLCCI1 GLCE GLE1 GLG1 GLI1 GLI4 GLIPR1L2 GLIS2 GLMN GLOD5 GLRA1 GLRA3 GLRX GLRX3 GLT8D1 GLT8D2 GLUD1
GLUD2 GLYCTK GM2A GMDS GMEB1 GMFG GMNN GMPPA GMPR GMPR2 GMPS GNA11 GNAI1 GNAI2 GNAO1 GNAQ GNAS GNAT2 GNAZ GNB1 GNB2 GNB3 GNG4 GNG5 GNG7
GNL3L GNPNAT1 GNPTAB GNPTG GNS GOLGA1 GOLGA3 GOLGA5 GOLGA7 GOLGA7B GOLGB1 GOLPH3L GON7 GOPC GOSR2 GOT1 GP6 GPA33 GPANK1 GPAT3 GPATCH2L GPBP1 GPBP1L1 GPC1 GPC3
GPC6 GPCPD1 GPD1 GPD1L GPD2 GPHRA GPI GPKOW GPN3 GPNMB GPR107 GPR132 GPR137 GPR153 GPR155 GPR158 GPR160 GPR162 GPR173 GPR176 GPR180 GPR19 GPR21 GPR3 GPR35
GPR39 GPR85 GPRC5A GPRC5B GPRIN1 GPS1 GPSM1 GPSM2 GPSM3 GPX1 GPX5 GRAMD1A GRAMD2B GRAMD4 GRAP2 GRB2 GRHL2 GRHL3 GRHPR GRIK1 GRIN1 GRIN3B GRINA GRIPAP1 GRK2
GRK3 GRK4 GRK6 GRM4 GRM8 GRN GRPEL1 GRSF1 GRTP1 GSAP GSDMA GSDMD GSE1 GSKIP GSN GSPT1 GSPT2 GSR GSS GSTCD GSTM2 GSTM3 GSTM4 GSTO1 GSTP1
GSTZ1 GTF2A1 GTF2A2 GTF2B GTF2E1 GTF2H1 GTF2H3 GTF2H4 GTF2I GTF2IRD1 GTF2IRD2 GTF2IRD2B GTF3C2 GTF3C4 GTF3C5 GTPBP1 GTPBP2 GTPBP3 GTPBP6 GTPBP8 GTSE1 GTSF1 GUF1 GUK1 GUSB
GVQW3 GXYLT2 GYPB GYPC GYPE GYS1 H2AC11 H2AC12 H2AC20 H2AC4 H2AX H2AZ1 H2AZ2 H2BC12 H2BC13 H2BC17 H2BC21 H2BC4 H2BC5 H3-3A H3C1 H4C1 HABP4 HACD2 HACD3
HACE1 HACL1 HACL2 HADH HADHA HADHB HAPSTR1 HARBI1 HARS1 HARS2 HAS2 HAT1 HAUS1 HAUS3 HAUS7 HAUS8 HAVCR2 HAX1 HBEGF HBP1 HBS1L HCCS HCFC1 HCFC2 HCK
HCN2 HCN3 HCRTR1 HDAC1 HDAC3 HDAC4 HDAC5 HDAC6 HDAC7 HDAC9 HDDC2 HDDC3 HDGF HDGFL2 HDHD2 HDHD5 HDIP1 HDLBP HEATR3 HEATR5A HEATR6 HEBP2 HECA HECTD1 HECTD2
HECTD3 HEG1 HELB HELLS HELQ HELZ2 HEMGN HEMK1 HEPH HERC1 HERC3 HERC4 HERPUD1 HERPUD2 HES2 HES5 HEXA HEXB HEXD HEXIM1 HEXIM2 HEY1 HEY2 HGS HGSNAT
HHATL HIBADH HIBCH HIC1 HID1 HIF1A HIF1AN HIF3A HIGD1A HIKESHI HILPDA HINFP HINT2 HINT3 HIPK1 HIPK3 HIVEP1 HJURP HJV HK1 HK2 HLA-DMA HLA-F HLCS HLF
HLTF HM13 HMBS HMCES HMG20A HMG20B HMGA1 HMGB1 HMGB2 HMGCL HMGCS1 HMGN1 HMGN2 HMGN3 HMGN5 HMOX1 HMSD HMX3 HNF1A HNF4A HNRNPA0 HNRNPA1 HNRNPA2B1 HNRNPA3 HNRNPAB
HNRNPC HNRNPD HNRNPDL HNRNPF HNRNPH1 HNRNPK HNRNPL HNRNPLL HNRNPM HNRNPR HNRNPU HNRNPUL1 HNRNPUL2 HNRNPUL2-BSCL2 HOMER1 HOMER2 HOMER3 HOOK1 HOOK2 HOOK3 HOXA1 HOXA10 HOXA11 HOXA13 HOXA4
HOXA9 HOXB3 HOXB4 HOXB5 HOXB6 HOXB7 HOXB9 HOXC10 HOXC5 HOXC6 HOXC9 HP1BP3 HPF1 HPGD HPS1 HPS3 HPS4 HPS5 HPSE HR HRCT1 HRH1 HRH3 HRK HROB
HS1BP3 HS3ST3A1 HSBP1 HSD11B1L HSD11B2 HSD17B10 HSD17B11 HSD17B12 HSD17B14 HSD17B2 HSD17B4 HSD17B6 HSD3B7 HSF1 HSF4 HSP90AA1 HSP90AB1 HSP90B1 HSPA1A HSPA1B HSPA5 HSPA8 HSPA9 HSPB1 HSPB6
HSPB7 HSPB9 HSPBP1 HSPD1 HSPE1 HSPE1-MOB4 HSPG2 HSPH1 HTATSF1 HTR3A HTR5A HTT HUS1 HUWE1 HVCN1 HYAL2 HYAL3 HYCC1 HYKK HYPK ICAM1 ICAM2 ICAM3 ICAM5 ICE1
ID1 ID2 ID3 IDH1 IDH3A IDH3G IDI1 IDUA IER2 IFI16 IFIT1 IFITM2 IFITM3 IFNAR1 IFNAR2 IFNLR1 IFRD1 IFRD2 IFT122 IFT140 IFT172 IFT20 IFT22 IFT25 IFT27
IFT43 IFT52 IFT88 IGBP1 IGF1R IGF2 IGF2BP2 IGF2BP3 IGF2R IGFL4 IGFLR1 IGSF11 IK IKBIP IKBKB IKBKE IKBKG IKZF4 IKZF5 IL10 IL10RA IL10RB IL11 IL11RA IL12A
IL12B IL13RA1 IL15RA IL17D IL17RA IL18RAP IL1R1 IL1RN IL20RA IL20RB IL21R IL22RA1 IL23A IL2RB IL3 IL32 IL40 IL4I1 IL5 IL5RA IL6ST IL9 ILF3 ILK ILKAP
ILRUN IMMP2L IMP3 IMP4 IMPA2 IMPACT IMPDH1 IMPDH2 INAFM1 INCA1 INCENP INF2 ING1 ING2 ING3 ING4 INKA1 INKA2 INO80 INO80B INO80B-WBP1 INO80C INO80D INPP5B INPP5D
INPP5E INPP5F INSIG2 INSR INTS10 INTS12 INTS14 INTS15 INTS2 INTS3 INTS4 IP6K2 IPMK IPO11 IPO13 IPO4 IPO5 IPO9 IQANK1 IQCB1 IQCE IQCH IQCK IQCN IQGAP2
IQSEC2 IRAK1 IRAK4 IREB2 IRF1 IRF2 IRF2BP1 IRF2BP2 IRF2BPL IRF3 IRF9 IRS1 IRS2 IRX3 IRX5 ISCA1 ISCU ISG15 ISG20 ISG20L2 ISL2 ISLR2 ISOC2 IST1 ISY1
ITGA1 ITGA2B ITGA5 ITGA6 ITGA7 ITGAM ITGAV ITGAX ITGB3 ITGB4 ITGB8 ITM2A ITM2C ITPK1 ITPKC ITPR1 ITPR3 ITPRID2 ITPRIPL2 ITSN1 ITSN2 IVNS1ABP IWS1 IZUMO1 JADE1
JADE2 JAG1 JAGN1 JAK1 JAKMIP1 JARID2 JAZF1 JMJD1C JMJD4 JMJD6 JMJD7 JOSD1 JOSD2 JRK JRKL JUN JUNB JUND JUP KANK1 KANK2 KANK3 KANSL1 KANSL1L KANTR
KARS1 KASH5 KAT2A KAT2B KAT5 KAT6B KAT7 KAT8 KATNAL1 KATNB1 KBTBD2 KBTBD3 KBTBD4 KBTBD6 KBTBD7 KCNA6 KCNAB1 KCNB1 KCNC3 KCNE3 KCNG3 KCNH1 KCNH2 KCNH4 KCNH6
KCNH8 KCNIP3 KCNJ10 KCNJ11 KCNJ4 KCNJ5-AS1 KCNJ8 KCNK1 KCNK12 KCNN1 KCNN4 KCNQ1 KCNQ2 KCNQ4 KCNT1 KCTD1 KCTD10 KCTD14 KCTD17 KCTD18 KCTD2 KCTD20 KCTD21 KCTD5 KCTD7
KCTD9 KDM1A KDM2A KDM2B KDM3A KDM3B KDM4A KDM4B KDM4D KDM5A KDM5C KDM6A KDM6B KDM7A KEL KGD4 KHDC1 KHDRBS1 KHDRBS3 KHK KHSRP KIAA0319L KIAA0513 KIAA0753 KIAA1191
KIAA1217 KIAA1328 KIAA1549 KIAA1586 KIAA1671 KIAA1958 KIDINS220 KIF14 KIF16B KIF17 KIF18B KIF19 KIF1A KIF1B KIF1C KIF20A KIF21A KIF21B KIF22 KIF2A KIF3A KIF3B KIF5A KIF5C KIF6
KIF7 KIF9 KIFAP3 KIFBP KIFC1 KIFC2 KIFC3 KIN KIRREL2 KIRREL3 KIT KLC1 KLC2 KLC4 KLF10 KLF11 KLF13 KLF14 KLF3 KLF4 KLF5 KLF6 KLF7 KLF8 KLHDC10
KLHDC2 KLHDC3 KLHDC8B KLHDC9 KLHL11 KLHL12 KLHL17 KLHL18 KLHL2 KLHL21 KLHL22 KLHL23 KLHL24 KLHL25 KLHL26 KLHL27 KLHL28 KLHL29 KLHL32 KLHL7 KLHL8 KLK1 KLLN KMT2A KMT2B
KMT2D KMT5A KMT5B KMT5C KNOP1 KPNA2 KPNA4 KPNB1 KPTN KRABD2 KRABD3 KRABD4 KRAS KRIT1 KRT15 KRT18 KRT19 KRT7 KRT8 KRT86 KRTCAP3 KSR1 KSR2 KTN1 KXD1
KYAT1 KYAT3 L2HGDH L3HYPDH LACTB LACTB2 LAD1 LAMA3 LAMA5 LAMB1 LAMB2 LAMC1 LAMP1 LAMP3 LAMTOR1 LAMTOR2 LAMTOR3 LAMTOR4 LANCL1 LANCL2 LAP3 LAPTM4A LAPTM4B LARGE1 LARGE2
LARP1 LARP1B LARP4 LARP4B LARP7 LARS1 LARS2 LASP1 LAT2 LATS1 LATS2 LAX1 LBH LBR LCA5 LCA5L LCK LCMT2 LCOR LCORL LCP1 LCTL LDAH LDB1 LDB3
LDHA LDHB LDHD LDLRAP1 LDOC1 LEF1 LEKR1 LEMD3 LENG1 LENG8 LEO1 LEPR LEPROTL1 LETM1 LETM2 LETMD1 LFNG LGALS12 LGALS2 LGALS8 LGI4 LGMN LGR6 LHFPL4 LHFPL5
LHX1 LHX6 LIF LIG1 LIG4 LILRA1 LILRA2 LIMA1 LIMD1 LIMS1 LIN28A LIN28B LIN52 LIN54 LIN7C LIN9 LINC02693 LINC03040 LINS1 LIPC LIPG LIPH LIPT1 LITAF LLGL2
LMAN1 LMAN1L LMAN2 LMAN2L LMBR1 LMBR1L LMBRD2 LMF2 LMLN LMNA LMNB1 LMNTD2 LMO2 LMO4 LMO7 LMTK1 LMTK3 LNPEP LNX2 LONRF3 LOXL3 LOXL4 LPCAT1 LPCAT3 LPCAT4
LPIN3 LPP LRAT LRATD2 LRBA LRCH4 LRFN4 LRG1 LRGUK LRIG1 LRIG2 LRIG3 LRP1 LRP10 LRP5 LRP5L LRP6 LRP8 LRPPRC LRRC14 LRRC23 LRRC25 LRRC27 LRRC28 LRRC3
LRRC37B LRRC40 LRRC46 LRRC47 LRRC49 LRRC4B LRRC58 LRRC63 LRRC71 LRRC74B LRRC75A LRRC8B LRRC8D LRRC8E LRRFIP1 LRRFIP2 LRRIQ3 LRWD1 LSG1 LSM1 LSM11 LSM14A LSM2 LSM4 LSM5
LSP1 LSR LSS LTAP1 LTB4R2 LTBP1 LTBP2 LTBP3 LTBP4 LTBR LTC4S LTK LTN1 LUC7L LUC7L2 LUC7L3 LURAP1 LUZP1 LY6G5C LY6G6E LYL1 LYN LYNX1 LYPD5 LYPLA2
LYPLAL1 LYRM2 LYRM7 LYSET LYSMD1 LYSMD2 LYSMD3 LYST LZIC LZTR1 LZTS1 LZTS2 LZTS3 MACC1 MACIR MACO1 MACROD1 MACROD2 MACROH2A1 MAD1L1 MAD2L1BP MADCAM1 MADD MAEA MAF1
MAFB MAFK MAGEA1 MAGEA12 MAGEB16 MAGEC1 MAGEC2 MAGED1 MAGED2 MAGI1 MAGI3 MAGOH MAGOHB MAIP1 MAK MALSU1 MALT1 MAMSTR MAN1C1 MAN2A2 MAN2B2 MAN2C1 MANBAL MANEA MANEAL
MANSC1 MAOA MAOB MAP1A MAP1B MAP1LC3B MAP1S MAP2 MAP2K3 MAP2K5 MAP3K10 MAP3K11 MAP3K12 MAP3K15 MAP3K21 MAP3K3 MAP3K4 MAP3K5 MAP3K7 MAP4 MAP4K1 MAP4K2 MAP4K3 MAP7D1 MAPDA
MAPK1 MAPK10 MAPK13 MAPK15 MAPK1IP1L MAPK4 MAPK6 MAPK7 MAPK8IP1 MAPK8IP2 MAPK8IP3 MAPKAP1 MAPKAPK3 MAPKAPK5 MAPRE2 MAPT MARCHF1 MARCHF10 MARCHF2 MARCHF4 MARCHF6 MARCHF7 MARCHF8 MARCHF9 MARK2
MARK4 MARS2 MASP2 MAST1 MAST2 MAST3 MAST4 MASTL MAT1A MAT2B MATCAP1 MATCAP2 MATK MATN1 MATR3 MAX MAZ MBD1 MBD2 MBD3 MBD5 MBD6 MBIP MBLAC1 MBLAC2
MBOAT1 MBOAT7 MBP MBTD1 MBTPS1 MCAM MCC MCCC1 MCCC2 MCEMP1 MCF2L MCF2L2 MCFD2 MCM10 MCM3 MCM3AP MCM4 MCM5 MCM7 MCM9 MCMBP MCPH1 MCRIP2 MCRS1 MCTP2
MCUB MDC1 MDGA1 MDH1 MDK MDM2 MDN1 ME1 MEA1 MECOM MECP2 MECR MED10 MED12 MED13 MED13L MED15 MED16 MED17 MED18 MED19 MED21 MED22 MED23 MED25
MED26 MED28 MED30 MED31 MED6 MED7 MED8 MED9 MEF2A MEF2B MEF2C MEF2D MEGF8 MEGF9 MEIG1 MEIOB MEIS1 MEIS2 MELK MELTF MEMO1 MEN1 MEPCE MESD MESP2
MEST MET METAP1 METAP1D METAP2 METRN METTL1 METTL16 METTL17 METTL21A METTL23 METTL25 METTL25B METTL26 METTL27 METTL3 METTL5 METTL9 MEX3A MEX3C MFAP3 MFAP3L MFAP4 MFF MFN1
MFN2 MFSD11 MFSD12 MFSD2B MGAT1 MGAT2 MGAT4B MGAT5 MGAT5B MGME1 MGRN1 MGST2 MIA3 MIB1 MICAL1 MICAL2 MICAL3 MICALL1 MICALL2 MICB MICOS10 MICOS10-NBL1 MICOS13 MICU1 MICU3
MIDEAS MIDN MIEF1 MIEF2 MIEN1 MIER1 MIF MIGA1 MIGA2 MILR1 MIMS1 MINDY2 MINDY3 MINK1 MIOS MIPEP MIR1915HG MIR9-1HG MIS12 MIS18A MIS18BP1 MISFA MISO1 MISP MISP3
MITD1 MITF MKI67 MKKS MKLN1 MKNK1 MKRN1 MKRN3 MLEC MLF2 MLH1 MLLT1 MLLT10 MLLT11 MLLT3 MLLT6 MLST8 MLX MLYCD MMACHC MMADHC MMD MMEL1 MMGT1 MMP11
MMRN2 MMS22L MMUT MND1 MNS1 MNT MNX1 MOAP1 MOB1A MOB1B MOB3A MOB4 MOCS1 MOGAT3 MOK MON1A MON1B MON2 MORC3 MORF4L2 MOSPD3 MOV10 MOV10L1 MPC1 MPC2
MPDU1 MPG MPHOSPH6 MPHOSPH8 MPHOSPH9 MPIG6B MPLKIP MPND MPP1 MPRIP MPST MPV17L2 MPZ MRFAP1 MRFAP1L1 MRM1 MRM2 MRNIP MROH5 MROH6 MROH7 MRPL1 MRPL13 MRPL18 MRPL2
MRPL24 MRPL28 MRPL36 MRPL37 MRPL4 MRPL43 MRPL44 MRPL45 MRPL46 MRPL48 MRPL50 MRPL51 MRPL54 MRPL58 MRPS11 MRPS12 MRPS14 MRPS15 MRPS16 MRPS17 MRPS18A MRPS18C MRPS23 MRPS24 MRPS27
